regulation of hippo signaling
Caenorhabditis elegans, Gene Ontology annotations

Any process that modulates the frequency, rate or extent of hippo signaling.

Identifier: GO:0035330
Synonyms: regulation of hippo signaling pathway
Parent terms: is a regulation of intracellular signal transduction
Regulates: regulates hippo signaling
Child terms with annotated genes: negative regulation of hippo signaling (3); positive regulation of hippo signaling (3)
Aspect: biological process
Evidence codes: IBA biological aspect of ancestor

Genes annotated directly (1):
- nfm-1 (FERM domain-containing protein): involved in, IBA

Further genes annotated to more specific terms (6):
- F35H12.1 (Schwannomin interacting protein 1 C-terminal domain-containing protein)
- farl-11 (DUF3402 domain-containing protein;Far11/STRP C-terminal domain-containing protein)
- frm-7 (FERM domain-containing protein)
- magu-4 (PDZ domain-containing protein)
- pod-1 (Coronin-7)
- slmp-1 (FHA domain-containing protein)
